Organism: Homo sapiens
Source: Harmonizome dataset GO Molecular Function Annotations 2025
Set type: molecular function
Association: gene-molecular function associations from curated gene annotations
Measurement: association by literature curation

Genes (19):
- SGPP2 (sphingosine-1-phosphate phosphatase 2)
- PLPP6 (phospholipid phosphatase 6)
- PLPP3 (phospholipid phosphatase 3)
- PLPP7 (phospholipid phosphatase 7 (inactive))
- PLPP4 (phospholipid phosphatase 4)
- PLPPR4 (phospholipid phosphatase related 4)
- PLPP1 (phospholipid phosphatase 1)
- LPIN2 (lipin 2)
- PLPP2 (phospholipid phosphatase 2)
- PLPPR2 (phospholipid phosphatase related 2)
- PLPP5 (phospholipid phosphatase 5)
- LPIN3 (lipin 3)
- PLPPR3 (phospholipid phosphatase related 3)
- LPIN1 (lipin 1)
- SGPP1 (sphingosine-1-phosphate phosphatase 1)
- PLPPR5 (phospholipid phosphatase related 5)
- INPP5K (inositol polyphosphate-5-phosphatase K)
- PLPPR1 (phospholipid phosphatase related 1)
- EPHX2 (epoxide hydrolase 2)

Set: lipid phosphatase activity
Catalysis of the reaction: a phospholipid + H2O = a lipid + phosphate. (Gene Ontology, GO_0042577)
Link: http://amigo.geneontology.org/amigo/term/GO:0042577
